Organism: Mus musculus (genes given as human orthologs)
Source: Harmonizome dataset Allen Brain Atlas Adult Mouse Brain Tissue Gene Expression Profiles
Set type: tissue
Association: gene-tissue associations by differential expression of gene across tissues
Measurement: gene expression by in situ hybridization

High expression (1495):
MS4A3, SYNRG, LCORL, CWC22, CHST14, TBC1D7, ARMH3, C1RL, AP5B1, SNX24, MCRS1, MCUR1, INHBB, HIGD2A, KRT23, UBE2T, SULT1C2, FADS3, CDC40, FBXL21P, PKN2, RINL, ZDHHC5, MTARC1, RHOT2,
ZNF267, GPR119, C8B, ADGRA2, MRPL13, NPR3, OR6K2, COL9A3, FMO4, TDRD9, RNF207, CDH17, PIEZO2, ADGRG3, KIAA1614, ARHGEF2, MEX3A, STAC2, AP5S1, ZNF488, GNAT3, POU2F3, ST7, OLIG2, PSMD12,
SCNN1B, OTUD7B, FKBP7, CDC37, SPATS2, USH1C, CSRNP1, ARHGEF12, ITPK1, MAGEB1, PTPN6, NNMT, TEK, HOGA1, LSAMP, GPR150, ABCG8, LDAF1, MTRES1, RTEL1, TRIM3, TSEN54, ACER2, DDX60, NOL10,
CENPH, NUP210, MRPL17, DTX2, WNT11, WDR86, STYK1, RPS10, REC8, ADGRG4, ACSM2A, EIF2A, PIK3CG, LPXN, PIR, PITX3, NIFK, NAT2, TWIST1, ATAD2B, SSTR3, SNAPC4, YIPF6, TCP11L1, ELF2,
SLCO4A1, OTULINL, UBE2D2, FMN1, PIPOX, ZNF790, HMCES, SLC26A2, SLC2A10, RPUSD4, CCDC126, SPRYD4, LPAR4, MAVS, RTL4, ADGRF2P, ANKRD29, TEDC2, LPP, SLC25A31, OR51S1, CD22, TP53BP2, TAF6, SLC29A4,
RIMKLA, MIOS, CALR, OTOL1, CKM, MAFB, DVL3, ITIH1, ATL3, ANXA10, TIMD4, MRPL1, C1orf115, MFAP4, CCDC63, PRXL2C, GRK2, STK24, CEP70, NDP, PITRM1, LIM2, FKBP14, SEMA7A, S1PR2,
RBMX, AUH, DNAJC1, PLK3, NDUFS4, SPRR3, PTH1R, MAD2L2, ID1, COX6B1, POLD4, NAF1, CYSLTR1, CHRAC1, ADGRG7, EIF2B4, GAS6, ARHGEF19, NUDT21, DMRT3, TRAF2, LYRM9, TGS1, COL11A1, ADAM21,
ZNF385A, PSAP, ARMC6, SEC11C, MTHFD1L, TMEM98, DHRS3, S1PR3, LYPLAL1, NCR1, NPHP4, GPR176, CFAP57, HIC1, TERT, SLC16A4, PDSS1, PAG1, KANK2, CLMP, EEF1AKMT2, NRARP, OCLN, RPTN, RCOR1,
PPARG, PSMA1, YARS2, PIGF, CDH3, CD300E, CXCR5, ODF2L, APOM, NSUN5, ERCC6L, ENTPD2, CRYZ, YAE1, CSRNP2, LIF, TRPC5, SLC12A2, EPN3, ARF6, FOXC1, GRXCR2, FRMPD1, TBXA2R, ANKRD33B,
HMGCS2, CCDC117, FIMP1, GOSR1, ST13, CYP27A1, DQX1, HSF2, RBM15B, LAPTM4A, FOXD4, CLDN1, SVEP1, HS3ST1, SPATC1, STX17, FBXW9, HPGD, SLC46A1, ZNF416, ATP6V0A2, KPTN, ZBTB35, DAZ2, BLVRB,
SLC36A3, LPAR2, NOP53, LGALS3, TAX1BP3, PGGT1B, CKB, WHRN, EEF2, ECRG4, ZZEF1, RIBC2, RAD23A, KANSL3, GGACT, HOXA9, HOXD8, ADGRF3, FGF1, PHPT1, GOLIM4, CREB5, TSSK3, DTNA, FBRS,
RHBDF2, CKAP2, DNAJC5G, UQCR10, EIF3G, BCAM, R3HCC1L, MEGF6, ANAPC11, PRKRIP1, UBE2F, LRRC39, SF3A1, ESAM, MIGA1, STARD13, CDK5RAP2, NIBAN2, YAP1, TMCC3, ATP5MG, GLDN, C8orf82, SOAT1, MTHFD1,
NOL8, PLPPR1, IL6, TBX20, DCAF4, TRIM17, BORA, NCKAP1L, SDF2L1, WDR76, CCR3, ETFRF1, ZYX, CDC34, ESM1, PYGM, LRAT, IDH3A, FBXO5, TRAF3IP3, CCR5, FANCM, ANKAR, EPX, FOLR1,
MR1, NDUFC2, ETNK2, PPM1B, SNTA1, KCNE2, MICALL1, EDA2R, SHMT1, SSPOP, TNS2, HPDL, SOX13, SH2B1, NRM, CYP39A1, PRKD3, HGSNAT, MRC2, MRPL18, C5orf52, CA7, MORC1, ENPP2, PCOLCE,
MYH11, TOR3A, PRELID2, FBXW10, CCL20, GPR174, NDST2, TMEM39B, TEAD1, C1QTNF5, TMEM232, GSX1, RFX2, KIF11, METTL23, MITD1, POMC, F11R, WLS, ABHD5, DCTPP1, MSANTD4, SLC35G1, EFEMP2, RAPGEF3,
FBXL15, SMC1B, SREBF1, PCIF1, CD226, MRPL47, CFAP91, ETV2, ZSWIM7, NOTCH2, EPM2A, RASSF8, OR52J3, CCDC54, COL1A2, RPS13, EPS15L1, BIRC5, CCDC85A, GPR39, GYPC, SMPD1, SDS, SLC39A2, ICAM2,
ITIH2, FGD2, GZMA, RBP1, RAD54L, SOSTDC1, CAB39L, TMEM101, FAM216B, CLDN18, CFAP298, DHDH, P2RY13, IRX1, IL6ST, F2, OOEP, NDUFA9, KLC3, LOC81691, NCAPH, ENG, RMI1, SYVN1, NRTN,
IGFBP7, ADRM1, IGF2BP2, NEU1, KYNU, OR11L1, SPTY2D1, MEF2B, ZDHHC23, HSPBAP1, HOATZ, KCNJ10, ATP5F1A, MMRN2, UNC13D, CARD9, SUV39H2, SERPINH1, CD74, CCL13, LMAN2, FANK1, ZNF474, TRNAU1AP, CRYBA2,
ALPL, LMX1B, HYAL3, CSNK1G2, COPE, NUMA1, ADGRA3, SYCE3, NPFF, MED12, CLEC6A, ATP4A, TRIM60, ANK1, RPAP2, MAN2B1, CCDC70, TRPM3, SSH1, XKR6, MAPKAPK2, CNOT9, EDARADD, SPMIP3, ACTR6,
STXBP3, UVRAG, ADAM18, FZD4, DELE1, FADS6, ADSS1, CXCR6, GOLGA1, TCEAL9, ATP5F1C, TRMO, CXorf65, KCNK13, FERMT1, COL8A1, SLC35B3, GCK, SCRT1, IGFBP2, STAT6, SLC44A3, GLMP, KYAT3, MNMIP1,
SCAMP4, PGPEP1, WDSUB1, ADAMTSL5, SLC25A20, PICALM, NAGPA, CLDN2, PRICKLE2, NUDT9, TUBE1, DTD2, CYYR1, FSTL3, XKR8, MUTYH, SLC24A5, MAPK1IP1L, RNF40, AQP5, PRAM1, SGK1, OGDH, CYP2F1, ACOX2,
MND1, TBC1D9, MTRR, ELK3, PDLIM4, OSGIN1, SERPINF1, KCNQ4, MYBBP1A, CCDC60, SLK, TGFB3, NEK2, CUL2, NELFE, NABP2, SPAG1, RENBP, FAM110C, SLC5A6, DENND10, C12orf42, MPC2, CNOT1, OCA2,
AFAP1L1, TAF4B, TARS2, MMUT, CYP4A22, LCP1, BBOF1, EMX2, NUDT7, BANF2, LRRC32, C12orf71, ZBTB48, CHST4, ZNF367, PCYT2, TPCN1, FAM120A, NDUFA7, GASK1B, MAP1A, SLC39A12, GLUD1, TMEM26, TAS2R39,
CLU, EPHX1, RHOG, DPPA5, FAP, NRAS, CD48, MIDEAS, TMEM108, CD82, RBM38, ZNF317, SLC35D4, OSR1, ELMO3, MRPS24, MAP4K1, NME3, ENPP6, TMEM100, BICC1, KIAA1191, BRPF3, SIRT5, CFAP206,
TBC1D1, KAZALD1, CPAP, CCPG1, DNASE1L3, PRMT3, PRXL2A, LYPD3, ATP5PB, POC1A, SHROOM4, MYO7A, DMGDH, MRPS18B, AOX1, LYSMD3, ZCCHC9, NAAA, TCL1A, STIL, FBLN5, TNFSF12, NEMP1, GBP2, ANTXRL,
ATP5PD, MYO1C, TAX1BP1, TSSC4, KCTD14, RANBP10, CCR9, TRMT5, CST9L, SLC2A5, PSMD4, ACE, ZNF280B, DNAJC19, IMPA2, MLLT1, CCR6, KRT7, GCKR, FBN1, P4HA2, LRG1, SNAI1, ARID5A, PLA2G2C,
TLX1, SALL2, BEST1, GATA4, POU2F1, NOAZFP, MREG, STX18, REX1BD, RDH5, SPTA1, CYP1A2, EIF4E, BAMBI, PPP6R3, MCTS1, F13A1, IQUB, RPP25L, PAQR4, CFB, SFXN4, MMS19, TMPRSS6, SIRT3,
DCLRE1C, LOC152586, IFNAR1, GATAD2A, BMP6, ANAPC13, SLC25A36, TTLL3, CASS4, GDF7, GFI1, HGFAC, PLA2G7, SF3B5, PBXIP1, HADHB, WDR55, PIN1, PTCD3, ARL4D, MAPK12, ELOA, PPM1L, PTBP3, PEX10,
DNMT3L, FSHB, TUT7, HEPH, MYOF, CASZ1, PSMC1, RFC3, GLB1L2, RRP36, ANKIB1, ME2, GPCPD1, PLA2G10, THYN1, ATP2C1, COL8A2, ADAMTS12, PDK4, CTNNA1, DUSP29, FAM180A, SEPHS2, UCHL5, PDZRN4,
MYADM, GTF2E2, CNOT2, SYPL1, REEP5, ZCCHC8, FBXO40, SLC25A3, WIPF1, IFT70A, UBE2A, PAFAH2, PIGV, POLR1E, PDLIM2, OR4D6, ACACB, PHKB, DIPK1C, DRC9, GRK1, FOXR2, ADCK2, NOTUM, MRS2,
ADORA2B, RHOQ, EXO5, ASCC2, RCN3, ATP5MC3, CNOT4, FCER1A, FH, BRPF1, SPHKAP, ACTR5, TTC21A, SOD3, HOXC5, DSTN, VAT1L, CLDN6, STON1, SLC12A4, STRC, GGH, SORBS3, HAX1, KDM6A,
CLCA1, SLC35D3, PPIP5K2, PLEKHG6, ELOVL5, DNAH10, NFE2, FGF6, ETV6, POLR3C, PLA2G4D, LOC102723545, CCR1, MRPS21, CNTN5, PLA2G2F, CD164, PUS3, ESPNL, FGF5, CD28, NXNL2, NCOA2, PSMB3, GEMIN6,
CNOT8, SH2D4B, DGKQ, PHF7, BGN, LAMB1, KCNJ13, TBC1D10A, CDH26, DNER, ABCA4, PLAG1, ZFP36L1, DENND2B, SP110, MTUS2, PCGF1, AARS1, FGFR3, STIM1, CPED1, ABCB8, SNX5, RIBC1, TMEM154,
MZB1, STEAP4, PABIR1, IQCE, NFKBIE, CDYL, ITGA1, TAS2R14, TRNP1, LILRB4, PLIN2, ANXA5, MPP7, FOXD1, KLHDC7A, OR6A2, PRSS33, INPP5J, PVALB, ZNF383, DGKK, COX6A1, PAPOLA, PDZK1IP1, OXA1L,
GPR108, ING3, CCNO, CENPF, SMARCE1, HBP1, CD6, SNX4, CCL1, SSC4D, EBAG9, NDUFA2, PALM2AKAP2, ECM2, PNMA3, INHBC, TCIM, SULF1, SSH2, TNR, FAF1, FAM217A, NDUFV2, JHY, SLC25A19,
PRDM9, SLC20A1, VPS37B, FAM78A, TMEM245, STAP2, MGP, TINAGL1, GIPR, TXLNA, PTAR1, GFPT2, TSFM, HOXB9, TFRC, GLTP, SLC22A16, DNAJC15, ATP6V1B1, HES2, CORO6, TCN2, TNS4, APOA2, F2RL3,
TIMM50, CCR2, ZNHIT6, CSAD, TMEM120A, POLE2, ELOVL2, CNTFR, ALDH7A1, BBC3, NAALAD2, CCNI, APEX2, SCUBE3, CEMIP, PDGFA, PRDX2, GLUL, ADAMTS4, MAPK4, OLFML1, KRT5, CCDC157, BMPR1A, PHOX2B,
MID1IP1, HSD17B12, CHRNA9, MRGPRX3, SPP1, TSG101, VNN1, EFCAB9, MORC4, ERLEC1, COL15A1, ADARB1, FAM234A, ADRB2, LEFTY1, SMC6, CYP4F12, ITIH5, FLT1, SPEF1, ANKRD60, BBS7, MSR1, SLC25A41, FGF2,
MPHOSPH10, BZW2, PDCD11, ASGR1, PARP4, HNF1B, MELTF, NRXN1, APAF1, POLR3E, PSPH, MYO5C, ZNF717, ABHD3, TCP11X2, ANKH, KCNK18, ASB2, FGB, CCDC171, WDR36, BSPRY, MPDU1, PDHA1, PPFIBP2,
HOMER3, SPAG6, NT5DC2, CDHR1, BOP1, SSR4, DNAJB13, TRPV4, IVD, PACSIN2, INPPL1, KIAA0513, TSPYL5, HSD17B10, MTBP, TRIM25, IL17RD, PRR15, INF2, TBX10, ITPRIPL1, PROSER1, DUOXA1, SCG3, PAX9,
STEAP1, NTRK1, LAMB2, BFSP2, LSM11, AIFM3, GUCA1B, RANGAP1, ABCC1, AGMO, P2RX7, NELL1, SNX2, CORO2A, RBM47, OR51B6, FKBP9, SLC16A9, COX7A1, EDAR, PLBD1, MZT2A, RAP2C, MAPK15, CYB561,
FETUB, ARHGAP42, COX7A2L, ZDHHC24, C16orf90, AGA, CFAP65, NBR1, EFL1, EXTL2, ERCC4, LKAAEAR1, ANGPT2, MXD3, PARN, CIMIP5, ZC3H12B, VARS2, TCIRG1, PSAPL1, ALKBH1, HSH2D, GNG5, NCKAP5, PDZK1,
CASQ1, BUB1, FAM184A, GJC3, DHPS, FADS2, BAX, GPN2, COX6B2, ACOT12, ITGB8, IQSEC3, KCNK7, TRMT9B, ZNF804A, EIF2S3, XYLB, LONP2, BLTP2, FES, UACA, RCBTB1, MBNL3, AMFR, CCNG1,
RNF43, LRP5, RAP1GAP2, ZNF598, CREBRF, URGCP, RABEP2, OR52D1, MPZL3, GOT2, TNFRSF12A, OPTN, OTOG, EMB, PHLDB1, ENTR1, COLEC12, DHX29, COL27A1, ARHGAP25, GALK1, SUSD6, BACC1, MUC13, IFFO1,
WFIKKN2, STK3, INHBA, STRA6, FRMD4A, GPX6, CD19, KRT222, FIGNL1, DLST, ATP1B2, AP1S2, HADHA, ESPL1, HP, DAAM2, CPB1, TNMD, BCAT2, FZD9, HIF3A, MTUS1, PKD2, IFNK, FCGRT,
COBLL1, SH3BP1, FHIP2B, SAMD7, IL1R1, WASHC1, FAM20C, INHBE, MEIOB, CCDC13, TLL1, CRBN, TRPC7, MAP3K14, AADACL4, ATP2A3, CNN3, TMEM95, C15orf61, TPMT, POMGNT2, CLK2, TLE3, FOXD2, DCUN1D1,
FAM161A, PRKRA, ADGRE1, CACFD1, NFYA, UNC13C, ADCY8, IL1A, RNASEH1, VSIG1, GDF5, RUSC2, EIF3J, SPACA9, SGMS2, TRIML1, TTR, TTC39B, TPK1, ISY1-RAB43, KNG1, C9orf78, KLK7, TRIR, ZNF175,
BLNK, FREM1, SLC22A4, UQCR11, EMILIN1, IRF1, ATRAID, GORASP1, STK32B, SLC6A12, CCT8L2, LRRC8A, TXN, ZNF658, L3HYPDH, EHD4, CYSRT1, WDFY1, SLC25A30, SERPINB9, PRPF4, PROM2, SLC4A5, HADH, VWA3B,
ST3GAL3, BHLHA9, ATG2A, GPS2, ZNF627, LGI2, C10orf62, ICOS, ESCO2, LOC101928220, SPATA6, C1orf21, ITGB5, IL2RB, HEMK1, ANXA9, LURAP1, SLC27A1, DVL1, TP63, PRLR, MARCHF8, CILK1, RARA, EIF4A3,
LRRC26, CHST15, MED27, SEPTIN1, SMOX, CD200R1L, ERCC3, CHIC2, GCC2, DOCK5, IVNS1ABP, CPNE2, IQCF1, CISD1, BTF3L4, ARHGEF6, SEC13, ZNF473, GLTPD2, UQCRHL, NEFH, ALS2CL, GPRC5C, XRCC6, EDF1,
SFRP1, MSX1, NEK6, HS6ST1, PDIA4, METTL4, BNC1, EHD1, USP54, SLC12A7, LYZ, DTNBP1, SYTL1, STUB1, GSX2, VCAM1, C1R, BCL6, DAD1, RFC2, RASGRP4, RABEPK, PABPN1L, GCA, ITGB4,
LAMC1, SLC39A4, ACKR4, ST6GALNAC2, ZBTB7A, KIF5B, EFEMP1, EZR, FKBP5, EAF1, TMEM144, RAI2, WFDC2, LPAR5, ZBTB26, TRIM71, WDR43, ACSM4, COL7A1, SPATA3, ARIH2, ARFIP1, ACE2, KDM4C, BOLA3,
CTSA, SPATA25, PNPLA2, GXYLT1, MDK, SLC9A5, APOA4, LAG3, ZDHHC6, AKR1D1, AMPD3, C1orf162, GSTM5, TMEM186, DHRS7, HNRNPA2B1, ARHGAP44, GATA6, VSX1, TSPAN9, TNFSF4, LIFR, C12orf60, CROT, MCOLN2,
SLC13A4, AQP4, ADAM29, ZXDC, TULP1, NGFR, PHGDH, PAF1, EXOC3L2, MIP, CHCHD6, TRPT1, FNDC3B, RAN, HDLBP, GLIS3, PRRG3, TIMP3, SFRP2, FBLN7, TPT1, PARP16, CFAP263, TBC1D32, TMOD4,
TNFRSF1A, WDR31, GLIPR1L2, COTL1, PDE8A, L3MBTL4, F9, RNF126, PSMD10, PSORS1C2, TAS1R2, CEP295NL, BDKRB2, HMX2, FRG1, MCRIP2, CARNS1, CAMKMT, SLC22A14, GJD2, TMEM120B, SATB1, TFAP2A, PFDN1, SRGAP2,
NKAPL, EXOSC2, UFM1, MMP24, VWA3A, DCST1, RPS6KA1, CEP85, MIXL1, FASLG, H2BC10, LSMEM1, ACADS, SLC46A3, GSTO1, B9D2, TGFBRAP1, USO1, MAPK14, TMEM117, SERPINB13, LY6G5C, ITGB7, XCR1, AGBL3,
PPP2R1B, SACK1A, CHD7, PCDHGA6, PSEN1, LIPG, ZCCHC4, CLEC16A, TMEM50B, FABP2, SYNE2, PGBD1, PKD1L2, MATN3, LZTS2, TRARG1, MLST8, EXOSC1, RNF224, ATF3, SBSN, ODAD1, F5, SDR9C7, SLC6A18,
SLC71A2, GOT1, IGFBP6, GRIN2C, CFAP119, NLE1, ARL11, PLPP5, HPS4, TRMT1L, DPCD, UBXN10, ALOX12B, SGMS1, RGS1, TRPC4AP, CENATAC, CBY1, AXL, ERBIN, NXPH4, RSL24D1, GRID2, CCDC6, PAGR1,
RPL37, DIS3L2, TTC12, CHRNA1, DLX5, MPPE1, CRB2, ZKSCAN8, PXMP4, GCM1, TKFC, CPN1, AQP3, CIMIP6, MED26, SSTR5, AK1, PRRG2, ERP27, CNPY1, KRT6B, RASIP1, MYOC, ZNF580, SCP2,
PLAC8L1, RETSAT, PKLR, TIMM44, MUC6, BCO1, KLRB1, FUNDC2, MACROD1, GET3, INPP1, ZKSCAN3, HOXC4, EBNA1BP2, PLEKHM2, QKI, COIL, ATP1A4, PHLDB2, CDC42EP1

Low expression (135):
HDGFL3, TFAP2C, CFP, USP27X, TMEM238, STRN, TFE3, FUBP3, PIGW, CIDEA, TLL2, GOLGA5, AFF4, ADGRA1, TENT5A, AIPL1, OMP, PPP1CB, SH3GLB2, FBXO10, LZTS3, SAT2, AGL, TMEM82, RPRD1B,
CACNG4, FBXW11, SACK1F, PKD1L1, REG3G, ZNF513, ZBTB12, ARNT2, UBE2Q2, PTPRG, LRR1, ARL16, GPR146, RPL21, MORN4, ZFP1, DGUOK, TYW3, SLC27A3, SPPL3, RTL1, TMEM131L, CSPG5, LIMCH1, BCORL1,
PTK6, VAPA, NT5C, ZNF628, VEZF1, TIMCC, ZNF569, SMURF2, MYO3A, CDK4, JPT1, LAMA4, PPP1R21, PCNP, TMEM243, STARD4, RNASEL, SHISA9, BSDC1, TEFM, CRYGD, PTP4A1, CNN2, TMEM87B, GARNL3,
ROCK1, TSC1, CGA, MTPN, NR0B1, KNTC1, SIGIRR, WAC, SPACA7, DCC, GRB2, B4GALNT2, RTKN2, ADD1, GPR107, TCF3, C1QB, PBRM1, LRRC63, LRRC47, DPP9, NOPCHAP1, SMIM7, INTU, SPRED3,
SPDEF, ATP8A1, PGAM5, HNRNPAB, RPS6KA4, CNTNAP4, ZNF32, USP6NL, DNAAF5, ORMDL1, GPX5, CD80, FUT7, PTOV1, SPATA32, MBOAT7, ARVCF, PI16, SPRN, SLC24A3, UVSSA, CLCN2, DLX4, GJB3, ESD,
NFRKB, SCN4A, TTYH3, RHBDL2, ALX3, ADCYAP1R1, SPOCK3, RARG, NOP58, TOP3A

Gene set: r4 part of posteroventral cochlear nucleus
